# KDM3B (lysine demethylase 3B)

Organism: Homo sapiens
Source: ChIP-Atlas target genes
Method: ChIP-seq peaks within 1 kb of the transcription start site, averaged over public experiments; at most 1,000 genes are listed

Genes ranked by mean peak score (765):
H2BC4, H2AC6, MTRNR2L2, CFAP206, H4C12, MTRNR2L8, H4C11, MRPS23, UBE3C, H4C2, H4C3, H4C5, ZNF335, RGPD2, RGPD1, SUMO2, H4C4, FGGY, H4C15, H4C14, CUTC, COX15, SPATC1L, SAP30, SNRPB2,
H4C16, MTRNR2L9, TMEM167B, TM2D2, ADAM9, OGDH, BLOC1S4, RWDD1, MRFAP1L1, CACTIN, ZDHHC5, CABIN1, ANKRD36, ANKRD36B, HIF1A, GOSR2, LYRM4, FARS2, GINS3, SURF6, ALG10B, CCDC59, HM13, SIX5, PPP5D1P,
CALM3, NUP85, COL1A1, SINHCAF, COXFA4, YARS2, NSG2, HAS2, RPS12, NME1-NME2, NME1, DNM2, TCTA, RHOA, COX16, PLEKHF2, MRPL45, CAPRIN1, PSMD3, U2SURP, RBSN, KICS2, KLHDC10, ALG10, SCP2,
SNRPE, MEF2C, PDGFRA, BCL2L1, MRPS7, GGA3, ALKBH2, SIRT4, ZRANB2, CCR7, FAN1, KDM8, RIF1, MTRNR2L10, EPHB3, UTP23, MAZ, EFTUD2, DNAAF19, MRPL34, ZNF547, TRAPPC2B, DYNC2I1, HSPA9, TRAPPC3,
AHCY, SLC35B1, RAB5B, BAG6, TLCD1, MRPS15, BLCAP, EXOSC5, BCKDHA, DCLRE1B, AP4B1, PLK2, PNO1, STAT2, PAK1IP1, CHEK1, C6orf52, NCBP2L, DHX8, MRFAP1, UPF2, B9D1, DRAM2, CIC, CEPT1,
CC2D2A, ZNF3, CDC73, YARS1, S100PBP, PSMD9, HPD, EIF2B3, RMND1, DCPH1, TFDP1, PROSER1, NHLRC3, HADHB, HADHA, CPNE5, H2AC19, H2AC18, REXO1, TAOK1, MRO, SECISBP2L, RAF1, POLQ, DAZAP1,
SUDS3, INO80, ASNSD1, ASDURF, PDAP1, BUD31, SNX10, TMCC2, POLR2E, ZNF576, IRGQ, ZNHIT3, STX8, CFAP52, RBBP5, QRICH1, SEC61B, ALG2, OLFM1, POLDIP3, C19orf48P, PAIP2, H2BC5, ARRDC2, MED13,
VPS72, MLF2, SULF2, ARL6IP5, DPH1, CDK13, SNX18, LUC7L2, HNRNPUL1, SP2, AP3D1, PPP2R3B, DNAJC25-GNG10, DNAJC25, APOB, VIRMA, ADPRHL1, PES1, ALG6, H2BC12, H2AC12, P4HB, COL6A1, SMC2, RALGDS,
MAP4K5, ATL1, PAFAH2, GBA1, GOLGA5, VTA1, NMBR, MCM10, MAML3, MRPL39, CPPED1, UPK2, MAFA, AMBRA1, TAF1C, IFT46, WDR12, IRGM, CARF, GCDH, TAFA2, BTRC, RBBP8NL, ZNF843, RBM14-RBM4,
RBM14, FMC1-LUC7L2, FMC1, NUP205, UTP3, PCNX3, MAK16, STYK1, SFR1, RPL7, RDH10, PIKFYVE, SCAF11, PCNP, TMEM205, CCDC159, BAIAP2L2, LYPLAL1, ALS2, CDC20B, CCT8, TOR1AIP1, SCNM1, LYSMD1, COIL,
EXOC2, WDR87, SIPA1L3, MINDY2, CFAP298-TCP10L, CFAP298, MLH3, IKBIP, APAF1, SLC52A3, IKZF4, STAT6, SLC2A4, TMEM82, MED23, NAGK, KCNA2, DDX41, CCDC124, UBXN2B, SUPV3L1, KLRC2, DEF6, IPO4, VPS29,
TRAPPC6A, RAD9B, BLOC1S3, RPL38, MIER1, GPRC5C, FAM184A, TTC5, SNX12, OLFML3, ABCB6, WDR11, SRSF6, HIF1AN, SAMTOR, RSRC1, CFAP20, CDKL4, YPEL5, TMEM170A, HAX1, GPRC5B, RGPD8, RGPD5, PTK6,
NFE2L2, MXI1, SLC25A44, EIF3F, DDX18, COMMD2, B3GAT3, RPL27, PALB2, NUDCD1, DCTN5, PSMA1, ELOC, CDK12, PRND, NOLC1, NEBL, CDC25A, POLR3E, GAD1, ACBD4, WDR36, TRMT2A, RIOK3, RANBP1,
EPHB1, TBL1X, TAOK3, SEMA3B, PRAC2, ATG16L1, UBXN4, TSNAX, RAC3, GOT1, VEGFA, UBFD1, RNF43, RNF121, LOC100133315, IFT140, FMO4, FLYWCH1, EARS2, CRAMP1, AHCYL1, ZNF451, ZMPSTE24, TRIM23, TRAPPC13,
SHLD3, PRR14, ITGB5, INO80B, BUB3, ZFYVE1, NDST3, MKRN3, H2BC15, H2AC15, FAM219A, DNAI1, SPEF1, CPEB4, WDFY2, SKIC3, SSBP1, PUS10, PEX13, NAPA, ARSK, UMAD1, STAM2, XAB2, UBE2Q1,
TMTC3, SLC25A28, CEP290, TMBIM6, TBC1D22A, TAF13, PIH1D1, NTRK1, CD8A, ATP5MC2, AP4E1, VPS28, TSFM, PPARGC1A, CSNK1G3, SBDS, POC1B-GALNT4, NF2, FNTB, CRKL, C2CD5, ASXL2, VCPIP1, TRIOBP, OGT,
CDK5RAP3, C8orf44-SGK3, GALE, DCP1A, SPEF2, SEC22B, RBM4B, GORAB, GOLPH3L, ZNF778, SCAI, NHP2, ELL, AOC2, NOL11, HOXC5, PAXBP1, AP3M1, ADK, TBCK, RALB, PCBP2, NFKBIL1, IST1, GATAD1,
GALM, ATP6V1G2, AIMP1, VHL, EXOC5, AP5M1, SLC25A51, SHOC1, SENP3, MORF4L2, MAPK14, IGSF10, H4C8, GSPT1, COPS7A, AIPL1, SELENOM, RABL3, GTF2E1, EIF3C, DOP1A, TFAP2E, CNOT8, C10orf88, SP1,
NME7, BMF, BLZF1, TFPT, PRPF31, FGF18, DTX4, COX7A2L, SLX1B, SLX1A, RPGRIP1L, PARK7, FTO, BOLA2B, BOLA2-SMG1P6, BOLA2, PCDH1, PBRM1, PARL, NBN, IGSF9, GNL3, TYSND1, TATDN1, NDUFB9,
MRPL24, MRPL16, GCFC2, BRD2, ARL17B, ARL17A, ARL1, VPS18, STAM, RETSAT, NPRL2, ESRP1, CYB561D2, CFAP77, AGPAT4, NES, MAPKAPK3, WDR74, TPRKB, SEMA6A, CSTF2T, SREBF2, POLR3F, MED1, EID2,
DZANK1, CCDC174, RRP9, PARP3, INTS4, DCP1B, CYTH2, CAMK2D, BCAS2, AQR, YAP1, PSMD12, PPP6R1, SLC7A11, OR1F1, NFKB1, FDXR, TSSC4, RAB30, MMUT, FEM1A, FAM227B, DTWD1, CXXC1, CENPQ,
BUB1B-PAK6, USP1, PYROXD2, PPIL3, NIF3L1, LY6G5C, CALCOCO1, ATG9A, ANKZF1, TTC13, TP53RK, KNL1, GNL2, FAF1, CFAP418, ZNF443, SPAST, GTF2H4, BANP, TSHR, STAT3, PEX16, PDCD11, KPNA6, IPO13,
IGF2BP3, GNAI2, ATP5MK, ATAD2, MGAT4B, ARMC12, ZNF2, RAD51AP1, NATD1, FBXO38, FERRY3, SMG5, NVL, NEDD4L, WDR45B, SRSF4, SRP9, MTF2, MMACHC, COX14, CCDC163, C12orf57, WDR7, SF3B5, NFILZ,
METTL9, EIF2S1, ATP6V1D, YTHDF2, STUM, RPS19, NIBAN2, AGO2, TNFRSF21, THAP12, SLC36A1, H2BC11, H2AC11, GVQW3, FANCD2, DHX16, CKAP2L, RPS7, MELK, GH1, EIF3D, ATP5MC1, PLEKHG2, NR4A3, NMT1,
IRF9, DCAKD, CCDC85A, TTI2, PNPLA8, GRK6, FBRS, XKR9, SCRN2, RPS27A, PIH1D2, NUF2, NKAPD1, LACTB2, CLHC1, OAZ1, KATNB1, HNRNPD, EPHB6, CCDC107, ADAMTSL2, AARS2, MUS81, MGLL, WBP2,
ARHGEF17, TCTN3, TAF12, RABGGTB, PCID2, CUL4A, RPL21, RBM25, PWWP2A, CCDC83, UBR2, UBA1, TGFBR2, SLC12A9, RPS15A, MTBP, MRPL13, RPS3A, PI4KB, OMA1, DAB1, CALD1, ZNF408, WDPCP, SF3A3,
RAB27A, TMT1B, MDH1, H2BC21, H2AC20, ARHGAP1, ZNF226, TUT1, TTLL5, TOM1L2, RPA2, POLR3GL, SLC60A2, MEGF8, ERG28, DRC3, CFLAR, ANKRD34A, UBB, TPH2, TIMM22, TIMM10, SF3B1, PTP4A1, ELAC2,
TRMT112, TBC1D10B, SPRED2, PRPSAP1, PRIM2, PRDX5, PDE12, MYL11, LCMT1, GNAL, UTP25, LDHB, HINT3, DRG2, MIA3, PCM1, EEF2KMT, DDX39B, COX19, USP2, PPP6R2, PPIP5K2, GIN1, FAM220A, RIMOC1,
ARL14EP, ZNHIT2, TRIP12, RABL2B, OPA3, ICE1, FBXO36, CRYBG1, CLTC, CCDC90B, PDZD8, GNAI3, DUSP23, CDKL5, ZCCHC14, CSTF1, AURKA, SDAD1, MUCL1, HRH1, ACTR6, PPRC1, DDX5, CUL5, ATP10D,
UTP15, JOSD2, ANKRA2, ZPBP, SLTM, PPOX, RPS26, RNF220, H2BC26, H2AC25, CNPY2, TNRC6B, RUVBL1, MEIS2, AURKAIP1, TGIF1, AXL, H2AC21, EXD1, CHP1, CDK7, ASCC1, ANAPC16, UVRAG, SLC25A25,
NAIF1, ZNF56P, ZNF444, LPIN3, GTPBP1, ADO, CBLL1, ADAMTS17, MRPL17, TTC31, MRPL1, CCDC142, MAPRE2, ARHGAP11A-SCG5, ARHGAP11A
